Organism: Macaca mulatta
Source: Gene Ontology annotations
Aspect: molecular function
Evidence codes: IEA electronic annotation

Genes annotated directly (1):
- TERT (telomerase reverse transcriptase): enables, IEA

GO term: template-free RNA nucleotidyltransferase activity
Catalysis of the reaction: nucleoside triphosphate + RNA(n) = diphosphate + RNA(n+1); the addition of a terminal nucleotide to an RNA molecule in the absence of a nucleic acid template.
Identifier: GO:0098680
Parent terms: is a nucleotidyltransferase activity; is a catalytic activity, acting on RNA
